Organism: Homo sapiens
Source: Blood transcription modules (Li and others, 2014)

Genes (11):
CD180 CD37 CD69 CELSR1 FCGR2B FCMR FCRL3 FCRL5 GPR18 LY9 TLR10

Module: enriched in B cells (V) (M47.4)
